# VEGFR2 Kinase Inhibitor II

Organism: Homo sapiens
Source: Probes & Drugs

Targets (4):
- SRC (SRC proto-oncogene, non-receptor tyrosine kinase): biochemical pActivity 5.31
- PDGFRB (platelet derived growth factor receptor beta): biochemical pActivity 6.04
- FGFR1 (fibroblast growth factor receptor 1): biochemical pActivity 4.88
- KDR (kinase insert domain receptor): inhibitor; biochemical pActivity 7.15
